Organism: Mus musculus
Source: MSigDB 2026.2.Mm, Mammalian Phenotype Ontology

Members (14):
1700016L21Rik Ccr5 Cd1d1 Clnk Cxcr2 Fcer1g Gimap5 Hcst Myd88 Sh2d1a Ticam1 Tlr3 Tlr9 Tyrobp

Gene list: MP_ABNORMAL_NK_T_CELL_PHYSIOLOGY
any functional anomaly of the distinct lineage of T cells expressing natural killer cell markers and having T cell receptors characterized by the usage of a restricted repertoire of variable region gene segments
Exact source: MP:0008042
